Organism: Homo sapiens
Source: Human Phenotype Ontology gene annotations

Genes with this phenotype in their diseases (60):
- CCBE1 (collagen and calcium binding EGF domains 1): Hennekam syndrome (ORPHA:2136, occasional); Hennekam lymphangiectasia-lymphedema syndrome 1 (OMIM:235510)
- DACT1 (dishevelled binding antagonist of beta catenin 1): Townes-Brocks syndrome (ORPHA:857, occasional)
- FANCA (FA complementation group A): Fanconi anemia complementation group A (OMIM:227650)
- CHN1 (chimerin 1): Duane retraction syndrome (ORPHA:233, occasional)
- CCNQ (cyclin Q): Syndactyly-telecanthus-anogenital and renal malformations syndrome (ORPHA:140952, frequent)
- FANCC (FA complementation group C): Fanconi anemia complementation group C (OMIM:227645)
- REST (RE1 silencing transcription factor): Nephroblastoma (ORPHA:654, occasional)
- GDF6 (growth differentiation factor 6): Isolated Klippel-Feil syndrome (ORPHA:2345, occasional)
- DNA2 (DNA replication helicase/nuclease 2): Seckel syndrome 8 (OMIM:615807, 1/2)
- KNSTRN (kinetochore localized astrin (SPAG5) binding protein): Roifman-Chitayat Syndrome (OMIM:613328)
- POU6F2 (POU class 6 homeobox 2): Nephroblastoma (ORPHA:654, occasional)
- WT1 (WT1 transcription factor): Nephroblastoma (ORPHA:654, occasional)
- CTR9 (CTR9 component of Paf1/RNA polymerase II complex): Nephroblastoma (ORPHA:654, occasional)
- TRIM28 (tripartite motif containing 28): Nephroblastoma (ORPHA:654, occasional)
- RIPK4 (receptor interacting serine/threonine kinase 4): Bartsocas-Papas syndrome 1 (OMIM:263650, 1/3)
- SF3B2 (splicing factor 3b subunit 2): craniofacial microsomia 1 (OMIM:164210)
- MAFB (MAF bZIP transcription factor B): Duane retraction syndrome (ORPHA:233, occasional)
- PBX1 (PBX homeobox 1): congenital anomalies of kidney and urinary tract syndrome with or without hearing loss, abnormal ears, or developmental delay (OMIM:617641)
- FANCD2 (FA complementation group D2): Fanconi anemia complementation group D2 (OMIM:227646, 1/29)
- GLI3 (GLI family zinc finger 3): Pallister-Hall syndrome (ORPHA:672, occasional); Pallister-Hall syndrome (OMIM:146510, occasional)
- TRIP13 (thyroid hormone receptor interactor 13): Nephroblastoma (ORPHA:654, occasional)
- SMS (spermine synthase): X-linked intellectual disability, Snyder type (ORPHA:3063, very rare)
- USP9X (ubiquitin specific peptidase 9 X-linked): intellectual developmental disorder, X-linked 99 (OMIM:300919, 1/5)
- PIK3CD (phosphatidylinositol-4,5-bisphosphate 3-kinase catalytic subunit delta): Roifman-Chitayat Syndrome (OMIM:613328)
- ARID1B (AT-rich interaction domain 1B): Coffin-Siris syndrome 1 (OMIM:135900)
- SNRPB (small nuclear ribonucleoprotein polypeptides B and B1): cerebrocostomandibular syndrome (OMIM:117650)
- BRCA2 (BRCA2 DNA repair associated): Nephroblastoma (ORPHA:654, occasional)
- RPS26 (ribosomal protein S26): Diamond-Blackfan anemia 10 (OMIM:613309, 3/14)
- KMT2D (lysine methyltransferase 2D): Kabuki syndrome 1 (OMIM:147920, 2/11)
- NIPBL (NIPBL cohesin loading factor): Cornelia de Lange syndrome 1 (OMIM:122470)
- FAT4 (FAT atypical cadherin 4): Hennekam syndrome (ORPHA:2136, occasional)
- XRCC4 (X-ray repair cross complementing 4): short stature, microcephaly, and endocrine dysfunction (OMIM:616541, 1/5)
- JAM3 (junctional adhesion molecule 3): porencephaly-microcephaly-bilateral congenital cataract syndrome (OMIM:613730, 2/4)
- RBBP8 (RB binding protein 8, endonuclease): Seckel syndrome 2 (OMIM:606744, occasional)
- SALL4 (spalt like transcription factor 4): Duane retraction syndrome (ORPHA:233, occasional)
- VANGL1 (VANGL planar cell polarity protein 1): Caudal regression syndrome (ORPHA:3027, frequent)
- LRP4 (LDL receptor related protein 4): Cenani-Lenz syndactyly syndrome (OMIM:212780, 2/12)
- WNT4 (Wnt family member 4): Mayer-Rokitansky-Küster-Hauser syndrome type 2 (ORPHA:2578, very frequent)
- ZMYM3 (zinc finger MYM-type containing 3): intellectual developmental disorder, X-linked 112 (OMIM:301111, 1/1)
- H19 (H19 imprinted maternally expressed transcript): Nephroblastoma (ORPHA:654, occasional)
- FBXO22 (F-box protein 22): Tayoun-Maawali syndrome (OMIM:621184, 1/3)
- PAN2 (poly(A) specific ribonuclease subunit PAN2): developmental delay with variable cardiac and renal congenital anomalies and dysmorphic facies (OMIM:621384, 1/1)
- HOXD13 (homeobox D13): VACTERL/VATER association (ORPHA:887, frequent)
- NRIP1 (nuclear receptor interacting protein 1): congenital anomalies of kidney and urinary tract 3 (OMIM:618270, 2/7)
- FAAP100 (FA core complex associated protein 100): Fanconi anemia complementation group X (OMIM:621258, 1/4)
- HMGA2 (high mobility group AT-hook 2): 12q14 microdeletion syndrome (ORPHA:94063, occasional)
- ADAMTS3 (ADAM metallopeptidase with thrombospondin type 1 motif 3): Hennekam syndrome (ORPHA:2136, occasional)
- GDF3 (growth differentiation factor 3): Isolated Klippel-Feil syndrome (ORPHA:2345, occasional)
- LEMD3 (LEM domain containing 3): 12q14 microdeletion syndrome (ORPHA:94063, occasional)
- SALL1 (spalt like transcription factor 1): Townes-Brocks syndrome (ORPHA:857, occasional)
- SPECC1L (sperm antigen with calponin homology and coiled-coil domains 1 like): SPECC1L-related hypertelorism syndrome (ORPHA:1519, occasional)
- FANCE (FA complementation group E): Fanconi anemia complementation group E (OMIM:600901)
- KDM6A (lysine demethylase 6A): Kabuki syndrome 1 (OMIM:147920, 2/11)
- XRCC2 (X-ray repair cross complementing 2): Fanconi anemia complementation group U (OMIM:617247, 1/1)
- PALB2 (partner and localizer of BRCA2): Fanconi anemia complementation group N (OMIM:610832, 1/1)
- FUZ (fuzzy planar cell polarity protein): Caudal regression syndrome (ORPHA:3027, frequent)
- GPC3 (glypican 3): Nephroblastoma (ORPHA:654, occasional)
- MEOX1 (mesenchyme homeobox 1): Isolated Klippel-Feil syndrome (ORPHA:2345, occasional)
- HNF1B (HNF1 homeobox B): Mayer-Rokitansky-Küster-Hauser syndrome type 2 (ORPHA:2578, very frequent)
- DIS3L2 (DIS3 like 3'-5' exoribonuclease 2): Nephroblastoma (ORPHA:654, occasional)

Further genes annotated to more specific terms (40):
- GTF2IRD1 (GTF2I repeat domain containing 1)
- DDX6 (DEAD-box helicase 6)
- RAD51 (RAD51 recombinase)
- CTU2 (cytosolic thiouridylase subunit 2)
- ELN (elastin)
- ZMYM2 (zinc finger MYM-type containing 2)
- SLX4 (SLX4 structure-specific endonuclease subunit)
- TMEM270 (transmembrane protein 270)
- BAZ1B (bromodomain adjacent to zinc finger domain 1B)
- DDX59 (DEAD-box helicase 59)
- STX1A (syntaxin 1A)
- EIF4H (eukaryotic translation initiation factor 4H)
- MLXIPL (MLX interacting protein like)
- CDC42BPB (CDC42 binding protein kinase beta)
- LIMK1 (LIM domain kinase 1)
- DYRK1A (dual specificity tyrosine phosphorylation regulated kinase 1A)
- FGFR1 (fibroblast growth factor receptor 1)
- RTTN (rotatin)
- EBP (EBP cholestenol delta-isomerase)
- FANCF (FA complementation group F)
- STRA6 (signaling receptor and transporter of retinol STRA6)
- RFC2 (replication factor C subunit 2)
- CLIP2 (CAP-Gly domain containing linker protein 2)
- WAC (WW domain containing adaptor with coiled-coil)
- FKBP6 (FKBP prolyl isomerase family member 6 (inactive))
- GNB2 (G protein subunit beta 2)
- VPS37D (VPS37D subunit of ESCRT-I)
- ZEB2 (zinc finger E-box binding homeobox 2)
- PUF60 (poly(U) binding splicing factor 60)
- GTF2I (general transcription factor IIi)
- DNAJC30 (DnaJ heat shock protein family (Hsp40) member C30)
- BUD23 (BUD23 rRNA methyltransferase and ribosome maturation factor)
- GTF2IRD2 (GTF2I repeat domain containing 2)
- MNX1 (motor neuron and pancreas homeobox 1)
- PSMD12 (proteasome 26S subunit, non-ATPase 12)
- METTL27 (methyltransferase like 27)
- APC (APC regulator of Wnt signaling pathway)
- NCF1 (neutrophil cytosolic factor 1)
- TBL2 (transducin beta like 2)
- MED16 (mediator complex subunit 16)

Phenotype: Ectopic kidney
A developmental defect in which a kidney is located in an abnormal anatomic position.
Identifier: HP:0000086
Synonyms: Abnormal kidney location; Displaced kidney; Ectopic kidneys; Renal ectopia
Parent terms: is a Abnormal localization of kidney
Child terms with annotated genes: Pelvic kidney (37); Crossed fused renal ectopia (14)
